Organism: Caenorhabditis elegans
Source: Alliance of Genome Resources curated wild-type expression

Genes expressed here (2):
- elt-6 (Transcription factor elt-6): (Nematoda Life Stage, in situ reporter) PMID:11532911
- egl-18 (Putative transcription factor egl-18): (Nematoda Life Stage, in situ reporter) PMID:11532911

Structure: ABalppppppa
embryonic cell
Identifier: WBbt:0006166
Parent terms: is a embryonic cell
